Pathway: benazepril pharmacodynamics pathway
Species: Rattus norvegicus
Database: Rat Genome Database Pathway Ontology annotations
Description: The pathway of benazepril-target interaction and of the biochemical or physiological responses to drug. The drug is an ACE inhibitor used for the treatment of hypertension and also for other cardiovascular and kidney diseases. Genetic variations can cause differences in the response of the organism to the drug.
Identifier: PW:0001724
Parent terms: is a ACE inhibitor pharmacodynamics pathway; is a benazepril drug pathway
Evidence codes: ISO sequence orthology

Genes annotated directly: ISO from SMPDB (4):
Agt, Ren, Agtr1a, Ace
